Organism: Homo sapiens
Source: Harmonizome dataset PFOCR Pathway Figure Associations 2023
Set type: pathway

Genes (30):
CCL17 CCL19 CCL20 CCL21 CCL27 CCL3 CCL4 CCR10 CCR6 CCR7 CD2 CD34 CD69 CD83 CDH1 CXCL1 CXCL10 CXCL8 CXCL9 ELL ICAM1 IGF1 IL15 IL18 IL20
IL6 IRF8 NGF TGFA VCAM1

Set: PMC1705513__F1
Inflammatory pathway in psoriasis (Pathway Figure Optical Character Recognition, )
Study: PMC1705513
Link: https://pfocr.wikipathways.org/figures/PMC1705513__F1.html
